Organism: Homo sapiens
Source: Harmonizome dataset Pathway Commons Protein-Protein Interactions
Set type: interacting protein
Association: protein-protein associations from low-throughput or high-throughput protein-protein interaction data
Measurement: association by data aggregation

Genes (1956):
A1CF, AARS1, AARS2, AASS, ABCA1, ABCA9, ABCB1, ABCB7, ABCE1, ABCF1, ABRA, ABT1, ACACA, ACACB, ACAD9, ACADVL, ACAT1, ACLY, ACO2, ACOT8, ACOT9, ACP1, ACSM3, ACTA1, ACTB,
ACTBL2, ACTC1, ACTL6A, ACTN4, ACTR2, ACTR3, ADAMTS20, ADAMTSL4, ADAR, ADD1, ADD3, ADNP, AFDN, AFG3L2, AGBL1, AGK, AGPAT1, AGR2, AHCY, AHDC1, AHNAK, AHNAK2, AIFM1, AIFM2, AIMP1,
AIMP2, AJAP1, AK2, AKAP1, AKAP8, AKAP8L, AKR7A2, AKT1, ALB, ALDH18A1, ALDH1B1, ALDH1L2, ALDH2, ALDH3A2, ALDH7A1, ALDOA, ALG13, ALKBH5, ALPK3, ALYREF, AMOT, AMPD1, ANKHD1, ANKRD17, ANLN,
ANP32B, ANXA1, ANXA2, AP1B1, AP2A1, AP2A2, AP2B1, AP2M1, AP2S1, AP3D1, AP4B1, APEX1, API5, APLP1, APOE, APRT, ARCN1, ARF3, ARF4, ARF5, ARFGAP1, ARG1, ARHGEF10L, ARHGEF2, ARID4B,
ARID5B, ARL1, ARL2, ARPC3, ARR3, ARRB1, ARRB2, ASCC2, ASCC3, ASF1A, ASF1B, ASPH, ASS1, ATAD3A, ATAD3B, ATG3, ATG4B, ATG7, ATIC, ATM, ATP1A1, ATP1A2, ATP1B3, ATP2A2, ATP5F1A,
ATP5F1B, ATP5F1C, ATP5F1D, ATP5ME, ATP5MF, ATP5MG, ATP5PB, ATP5PD, ATP5PO, ATP6V1D, ATR, ATXN2L, AUH, BAG4, BAHCC1, BCAS2, BCKDHA, BCLAF1, BCR, BICRA, BLVRB, BMI1, BMS1, BOLA2, BPNT1,
BPTF, BRD10, BRIX1, BRWD1, BUB1, BUB3, BUD23, BYSL, C18orf32, C19orf53, C1QBP, C4A, C8orf33, CACNA1G, CACYBP, CAD, CALCOCO2, CALD1, CALM1, CALR, CAMK2G, CAMSAP3, CAND1, CANX, CAPN1,
CAPNS1, CAPRIN1, CAPZA1, CAPZB, CAVIN1, CAVIN3, CBFB, CBL, CBR1, CBR3, CBS, CBX3, CBX6, CBX8, CCAR1, CCDC124, CCDC138, CCDC59, CCDC86, CCDC88C, CCM2L, CCN1, CCT2, CCT3, CCT4,
CCT5, CCT6A, CCT7, CCT8, CD2AP, CD44, CD63, CD9, CDC26, CDC42, CDC42EP1, CDC5L, CDCP1, CDK1, CDK2AP1, CDK5RAP2, CDK9, CDKN2AIP, CDV3, CELF1, CENPV, CEP135, CEP170, CEP350, CEP55,
CEP72, CEP85, CEPT1, CFAP91, CFL1, CHAF1A, CHAF1B, CHAMP1, CHCHD1, CHCHD3, CHD4, CHLSN, CHMP2A, CHMP4B, CHTF18, CIRBP, CKAP4, CKAP5, CKB, CLEC11A, CLIC1, CLPB, CLPX, CLSTN1, CLTA,
CLTC, CLTCL1, CMAS, CMYA5, CNBP, CNGA3, CNN3, CNOT1, CNOT10, CNOT11, CNOT12, CNOT2, CNOT3, CNOT4, CNOT6L, CNOT7, CNOT8, CNOT9, CNP, CNTN5, CNTROB, COA6, COASY, COBLL1, COPA,
COPG1, COPG2, COQ8A, CORO1C, COX4I1, COXFA4, CPA1, CPEB4, CPSF1, CPSF2, CPSF6, CPSF7, CPT1A, CPT2, CRKL, CROCC, CRYZ, CSDE1, CSE1L, CSF1, CSMD2, CSN2, CSNK1A1, CSNK2A1, CSNK2B,
CST4, CSTA, CSTB, CSTF1, CSTF2, CSTF3, CTBP1, CTCF, CTNNA1, CTNND1, CTPS1, CTR9, CTSA, CTSD, CTSH, CUL3, CWF19L1, CWF19L2, CYBA, CYCS, CYP2U1, DACT1, DAP3, DARS1, DAZAP1,
DBN1, DBR1, DBT, DCAF12L2, DCXR, DDB1, DDB2, DDOST, DDRGK1, DDX1, DDX17, DDX18, DDX20, DDX21, DDX23, DDX24, DDX27, DDX28, DDX39B, DDX3X, DDX3Y, DDX42, DDX46, DDX47, DDX5,
DDX50, DDX51, DDX52, DDX54, DDX55, DDX56, DDX6, DECR1, DECR2, DENND3, DENND6B, DGAT2L7P, DGKE, DGKG, DGKZ, DHCR24, DHRS2, DHX15, DHX16, DHX30, DHX37, DHX38, DHX57, DHX58, DHX9,
DIAPH1, DIMT1, DIP2B, DIRAS2, DIS3, DIS3L2, DKC1, DLD, DNAAF4, DNAH1, DNAH8, DNAJA1, DNAJA2, DNAJA3, DNAJB12, DNAJB6, DNAJC10, DNAJC13, DNAJC7, DNAJC9, DNM1, DNM2, DNMT1, DPM1, DPY30,
DRG1, DSP, DSTN, DTYMK, DUS3L, DUSP15, DUT, DYNC1H1, DYNC1LI1, DYNLRB1, EBNA1BP2, ECH1, ECI1, EDC4, EEF1A1, EEF1A1P5, EEF1A2, EEF1B2, EEF1D, EEF1E1, EEF1G, EEF2, EFTUD2, EHD1, EHHADH,
EIF2AK2, EIF2S1, EIF2S2, EIF2S3, EIF3A, EIF3B, EIF3C, EIF3D, EIF3E, EIF3F, EIF3G, EIF3H, EIF3I, EIF3K, EIF3L, EIF3M, EIF4A1, EIF4A3, EIF4B, EIF4E, EIF4ENIF1, EIF4G1, EIF4G2, EIF4H, EIF5A,
EIF5B, EIF6, ELAVL1, ELFN1, ELP1, ELP4, EMD, EMG1, EML4, ENO1, ENO2, EP300, EP400, EPB41, EPB41L1, EPB41L2, EPC1, EPCAM, EPN1, EPRS1, EPS15, EPS15L1, ERAL1, ERBIN, ERCC3,
ERCC6L2, ERH, ERI1, ERLIN1, ERLIN2, ERP44, ESCO2, ESD, ESF1, ESRP2, ESYT1, ESYT2, ETF1, ETFA, ETV3, ETV6, EWSR1, EXOSC1, EXOSC10, EXOSC2, EXOSC4, EXOSC5, EXOSC6, EXOSC7, EXOSC9,
EZR, FAF2, FAM117B, FAM120A, FANCD2, FANCM, FAR1, FARP1, FARS2, FARSB, FASN, FASTKD1, FASTKD2, FAU, FBL, FBXW7, FBXW8, FCF1, FCHO2, FEN1, FERMT3, FGFBP1, FHOD1, FIP1L1, FKBP4,
FLAD1, FLCN, FLNA, FLNB, FLNC, FLOT1, FMR1, FN1, FNIP1, FOSL2, FOXC2, FRMD6, FRMPD4, FSCN1, FTSJ3, FUBP1, FUBP3, FUS, FXR1, FZD10, FZR1, G3BP1, G3BP2, GABARAP, GABARAPL2,
GABRR1, GADD45GIP1, GALK1, GANAB, GAPDH, GAR1, GART, GCDH, GCN1, GDI2, GEMIN2, GEMIN5, GET3, GFAP, GFM1, GFPT1, GLA, GLDC, GLMN, GLRX3, GLUD1, GMPPA, GMPS, GNAI3, GNB1L,
GNL2, GNL3, GOLGA7, GP1BB, GPA33, GPATCH4, GPC4, GPC6, GPKOW, GPR158, GRB2, GRB7, GRPEL1, GRSF1, GRWD1, GSK3B, GSN, GSTK1, GSTP1, GTF2B, GTF2E1, GTF2E2, GTF2I, GTF3C1, GTF3C2,
GTF3C3, GTF3C4, GTF3C5, GTPBP1, GTPBP10, GTPBP4, GUF1, H1-0, H1-1, H1-10, H1-2, H1-3, H1-4, H1-5, H2AC12, H2AC13, H2AC14, H2AC19, H2AC20, H2AC21, H2AC25, H2AC4, H2AC6, H2AC7, H2AJ,
H2AZ1, H2AZ2, H2BC1, H2BC11, H2BC12, H2BC12L, H2BC13, H2BC14, H2BC15, H2BC17, H2BC18, H2BC21, H2BC26, H2BC3, H2BC5, H2BC7, H2BC9, H3-3A, H3-4, H4C6, HACD3, HACL2, HADHA, HADHB, HARS1,
HARS2, HASPIN, HAT1, HBA2, HBE1, HBG1, HBG2, HBZ, HCFC2, HDAC1, HDAC2, HDAC6, HDHD5, HDLBP, HEATR1, HELLS, HELZ, HEXIM1, HEXIM2, HIGD1A, HIP1, HIP1R, HIRA, HK1, HK2,
HKDC1, HLA-A, HLA-B, HLF, HMGA1, HMGB1, HMGB2, HMGB3, HMGN5, HNF4A, HNRNPA0, HNRNPA1, HNRNPA2B1, HNRNPA3, HNRNPAB, HNRNPC, HNRNPD, HNRNPDL, HNRNPF, HNRNPH1, HNRNPH2, HNRNPH3, HNRNPK, HNRNPL, HNRNPLL,
HNRNPM, HNRNPR, HNRNPU, HNRNPUL1, HNRNPUL2, HOXA10, HOXB5, HP1BP3, HPRT1, HPSE, HRNR, HS2ST1, HSCB, HSD17B10, HSD17B4, HSD17B8, HSDL2, HSP90AA1, HSP90AA2P, HSP90AB1, HSP90B1, HSPA1B, HSPA1L, HSPA4, HSPA5,
HSPA6, HSPA7, HSPA8, HSPA9, HSPB1, HSPD1, HSPE1, HSPH1, HUWE1, IARS1, IDH3A, IDH3B, IDH3G, IFI16, IGF2BP1, IGF2BP3, IGF2R, IGHG1, IK, IL16, IL1B, ILF2, ILF3, IMMT, IMP3,
IMPDH2, INPPL1, INSM1, INTS3, IPO13, IPO4, IPO5, IPO7, IPO9, IQGAP1, IQGAP2, IQGAP3, IRAK1, IRS4, ISCA1, IST1, ISY1, ITGA2, ITGA3, ITGA4, ITGA5, ITGA6, ITGAL, ITGAV, ITGB1,
ITGB4, ITGB5, ITSN2, IWS1, JUN, KALRN, KANK2, KARS1, KBTBD6, KCNG3, KCNH2, KCTD12, KEAP1, KHDRBS1, KHSRP, KIAA0319, KIAA0753, KIDINS220, KIF12, KIF20B, KIF26A, KIF2A, KIF2C, KIF7, KIFBP,
KIRREL1, KLF10, KMT2A, KNL1, KPNA2, KPNA4, KPNB1, KRAS, KRI1, KRR1, KRT1, KRT10, KRT13, KRT14, KRT16, KRT19, KRT2, KRT24, KRT5, KRT6A, KRT6C, KRT71, KRT75, KRT8, KRT9,
KYAT3, LAD1, LAMA5, LAMP1, LARP1, LARP1B, LARP4, LARP4B, LARP7, LARS1, LAS1L, LATS2, LBX2, LCN12, LDHA, LDHB, LETM1, LGALS1, LGALS3BP, LGALS7B, LGMN, LIG3, LIMA1, LIMS1, LIN28B,
LLGL1, LMNA, LMNB1, LONP1, LOX, LPCAT2, LRP1B, LRP4, LRPPRC, LRRC47, LRRC59, LSM1, LSM14A, LSM14B, LSM2, LSM3, LSM4, LSM6, LSM7, LTV1, LUC7L, LUC7L2, LUC7L3, LUZP1, LYAR,
LYPLA1, LYPLA2, LYZ, MACF1, MACROD1, MACROH2A1, MAGEB10, MAGI1, MAGT1, MALSU1, MAP1A, MAP1B, MAP3K1, MAP3K5, MAP3K7, MAP4, MAP4K4, MAP7D1, MAPK1, MAPK13, MAPKAP1, MAPRE1, MARCKS, MARCKSL1, MARK2,
MARS1, MAST4, MATN4, MATR3, MAX, MBNL1, MCAM, MCAT, MCCC2, MCF2L2, MCM2, MCM3, MCM4, MCM5, MCM7, MCTP2, MCU, MDH2, MDN1, ME2, MED12L, MEMO1, MEPCE, METTL1, METTL16,
METTL17, MFHAS1, MGME1, MIA3, MIB1, MICU1, MICU2, MIDEAS, MIF, MMAB, MMS19, MMUT, MOGS, MORF4L2, MOV10, MPG, MPHOSPH10, MPO, MPP2, MPRIP, MRGBP, MRM1, MRM3, MRPL1, MRPL10,
MRPL11, MRPL12, MRPL13, MRPL14, MRPL15, MRPL16, MRPL17, MRPL18, MRPL19, MRPL2, MRPL20, MRPL21, MRPL22, MRPL24, MRPL27, MRPL28, MRPL3, MRPL32, MRPL37, MRPL39, MRPL4, MRPL40, MRPL41, MRPL43, MRPL44,
MRPL46, MRPL47, MRPL48, MRPL49, MRPL50, MRPL51, MRPL54, MRPL55, MRPL58, MRPL9, MRPS10, MRPS11, MRPS12, MRPS14, MRPS15, MRPS16, MRPS17, MRPS18A, MRPS18B, MRPS2, MRPS21, MRPS22, MRPS23, MRPS24, MRPS25,
MRPS26, MRPS27, MRPS28, MRPS30, MRPS31, MRPS34, MRPS35, MRPS5, MRPS6, MRPS7, MRPS9, MRRF, MRTFA, MRTO4, MSH2, MSH3, MSH6, MSI2, MSN, MTDH, MTFMT, MTG1, MTHFD1, MTIF2, MTPAP,
MTRES1, MTREX, MTRF1, MUC13, MUC3A, MUC5AC, MYBBP1A, MYC, MYH1, MYH9, MYL12A, MYL12B, MYL6, MYL6B, MYO18A, MYO1A, MYO1D, MYO5C, MYO9A, MYO9B, NAA15, NAA38, NACA, NAIP, NAP1L1,
NAP1L4, NAPA, NARS1, NARS2, NASP, NAT10, NAV3, NBN, NBPF8, NCAPD3, NCOA7, NCOR1, NCOR2, NDUFA13, NDUFA2, NDUFA5, NDUFA8, NDUFA9, NDUFAF3, NDUFS1, NDUFS2, NDUFS3, NDUFS8, NDUFV1, NEDD4,
NEFH, NEK9, NELFA, NELFB, NELFCD, NELFE, NFATC2IP, NFIL3, NGRN, NIP7, NIPSNAP1, NIPSNAP2, NISCH, NKRF, NME1, NME2, NME4, NMT1, NOA1, NOB1, NOC2L, NOC3L, NOC4L, NOLC1, NOM1,
NOMO2, NONO, NOP10, NOP14, NOP16, NOP2, NOP53, NOP56, NOP9, NPC1L1, NPLOC4, NPM1, NPR1, NPTX2, NQO1, NRDC, NSMAF, NSUN2, NSUN4, NTPCR, NUCLEOLIN, NUDC, NUDT1, NUDT16L1, NUDT21,
NUFIP2, NUMA1, NUP133, NUP153, NUP155, NUP188, NUP210, NUP214, NUP88, NUP93, NUP98, NUSAP1, NXF1, NYNRIN, OAT, OBSCN, OFD1, OGA, OPHN1, OTUD4, OXA1L, P4HA1, P4HB, PA2G4, PABPC1,
PABPC3, PABPC4, PABPN1, PADI2, PAFAH1B3, PAICS, PALD1, PARN, PARP1, PARS2, PATJ, PATL1, PATZ1, PBXIP1, PCBD1, PCBP1, PCBP2, PCBP3, PCCB, PCGF1, PCGF2, PCGF3, PCGF5, PCGF6, PCID2,
PCM1, PCMT1, PDCD10, PDCD11, PDCD6, PDCD6IP, PDF, PDHA1, PDHA2, PDHB, PDIA3, PDIA6, PDK3, PDLIM4, PDS5B, PDXK, PECR, PEG10, PEG3, PELO, PES1, PFDN2, PFKFB3, PFKL, PFKP,
PFN1, PGAM1, PGAM5, PGD, PGK1, PHACTR4, PHB1, PHB2, PHC2, PHF20, PHF5A, PHF6, PHGDH, PI4KA, PIBF1, PICALM, PIK3CA, PIK3CB, PIK3R1, PIK3R2, PIK3R3, PIN1, PIP, PIP4K2A, PITPNB,
PITX2, PKM, PKP3, PKP4, PLA2G4A, PLCB3, PLCD3, PLEC, PLEKHH1, PLK1, PLOD1, PLOD2, PLOD3, PLPP1, PLRG1, PLS3, PML, PMPCA, PMPCB, PMVK, PNKP, PNN, PNO1, PNP, PNPLA6,
PNPT1, POFUT2, POLD1, POLDIP2, POLDIP3, POLE, POLG, POLR1A, POLR1C, POLR1E, POLR1G, POLR2A, POLR2B, POLR2C, POLR2E, POLR2H, POLR2I, POLR3A, POLR3C, POLR3D, POLRMT, POP1, POP4, POP5, POTEKP,
PPA1, PPA2, PPAN, PPIA, PPID, PPIH, PPIL1, PPIP5K2, PPM1A, PPM1B, PPP1CA, PPP1CB, PPP1CC, PPP1R10, PPP1R3A, PPP2CA, PPP2R1A, PPP2R2B, PPP2R3B, PPP6C, PPT1, PRDX1, PRDX2, PRDX3, PRDX4,
PRDX5, PRDX6, PREX2, PRG4, PRH2, PRKAA1, PRKAG1, PRKAR1B, PRKCI, PRKCZ, PRKD1, PRKDC, PRKRA, PRMT1, PRMT5, PRORP, PRP4K, PRPF19, PRPF3, PRPF31, PRPF4, PRPF6, PRPF8, PRR11, PRRC2A,
PRRC2C, PSMA1, PSMA2, PSMA3, PSMA4, PSMA5, PSMA7, PSMB1, PSMB2, PSMB3, PSMB4, PSMB5, PSMC1, PSMC2, PSMC3, PSMC4, PSMC5, PSMC6, PSMD11, PSMD12, PSMD13, PSMD2, PSMD3, PSMD4, PSMD9,
PSME3, PSME4, PSPC1, PTBP1, PTBP3, PTCD1, PTCD3, PTCH2, PTGES2, PTGES3, PTPN11, PTPN14, PTPN23, PTRH2, PTTG1IP, PUF60, PUM1, PUM3, PUS1, PUS7, PUSL1, PWP1, PYCR1, PYCR2, PYCR3,
PYM1, QARS, QKI, QPCTL, RAB10, RAB11FIP5, RAB12, RAB14, RAB15, RAB1A, RAB35, RAB3GAP2, RAB5A, RAB5C, RAB6A, RAB7A, RAC1, RAC2, RACK1, RAD17, RAD50, RAF1, RAG1, RALGAPA1, RALY,
RAMAC, RAN, RANBP1, RANBP2, RANBP6, RANBP9, RAP1B, RAP2B, RARS1, RARS2, RASAL3, RAVER1, RBBP4, RBFA, RBFOX2, RBM10, RBM12, RBM14, RBM15, RBM17, RBM19, RBM22, RBM26, RBM27, RBM28,
RBM3, RBM39, RBM4, RBM42, RBMX, RBMXL2, RC3H1, RC3H2, RCBTB1, RCC1, RCC1L, RCC2, RCN2, RDX, RECQL, RFC1, RFC2, RFC3, RFC4, RFC5, RFX7, RGS3, RHOB, RIMS2, RING1,
RNASEH1, RNF2, RNGTT, RNH1, RNMT, RO60, ROCK1, RPA1, RPF2, RPL10, RPL10A, RPL10L, RPL11, RPL12, RPL13, RPL13A, RPL14, RPL15, RPL17, RPL18, RPL18A, RPL19, RPL21, RPL22, RPL23,
RPL23A, RPL24, RPL26, RPL26L1, RPL27, RPL27A, RPL28, RPL3, RPL30, RPL31, RPL32, RPL35, RPL36, RPL36A, RPL37, RPL37A, RPL38, RPL4, RPL5, RPL6, RPL7, RPL7A, RPL7L1, RPL8, RPLP0,
RPLP1, RPLP2, RPN1, RPN2, RPP30, RPP38, RPRD2, RPS10, RPS11, RPS12, RPS13, RPS14, RPS15, RPS15A, RPS16, RPS17, RPS18, RPS19, RPS19BP1, RPS2, RPS20, RPS21, RPS23, RPS24, RPS25,
RPS26, RPS27, RPS27L, RPS28, RPS29, RPS3, RPS3A, RPS4X, RPS4Y1, RPS4Y2, RPS5, RPS6, RPS7, RPS8, RPS9, RPSA, RPUSD2, RPUSD3, RPUSD4, RRAS, RRM1, RRP1, RRP12, RRP1B, RRS1,
RSL1D1, RSU1, RTCA, RTCB, RTL9, RTRAF, RUNX1, RUNX2, RUVBL1, RUVBL2, RXRB, S100A7, S100A8, SACS, SAG, SAMD9L, SAR1B, SARS1, SARS2, SART1, SART3, SAV1, SBNO2, SCAF4, SCAP,
SCML2, SCRIB, SCYL2, SDAD1, SDC3, SDCBP, SDF4, SDHA, SDHB, SEC11C, SEC16A, SEC23A, SEC23B, SEC24A, SEC24B, SEC24C, SEC31A, SEC31B, SEC61A1, SEPTIN7, SERBP1, SERPINH1, SETD2, SETX, SF1,
SF3A1, SF3A3, SF3B1, SF3B2, SF3B3, SF3B4, SF3B5, SFPQ, SFXN1, SGO2, SGPL1, SH3RF1, SHANK2, SHE, SHMT2, SHOC2, SIPA1L3, SIRT7, SKP1, SLC1A3, SLC1A5, SLC25A1, SLC25A10, SLC25A11, SLC25A12,
SLC25A13, SLC25A18, SLC25A3, SLC25A4, SLC25A5, SLC25A6, SLC27A2, SLC2A1, SLC2A14, SLC2A3, SLC3A2, SLC7A1, SLIRP, SLIT2, SLK, SLTM, SMARCA4, SMARCA5, SMARCAL1, SMARCB1, SMARCC1, SMC2, SMC4, SMC6, SMCHD1,
SMTN, SMU1, SMURF2, SMYD4, SND1, SNRNP200, SNRNP70, SNRPA, SNRPA1, SNRPB, SNRPB2, SNRPC, SNRPD1, SNRPD2, SNRPD3, SNRPE, SNRPF, SNRPG, SNTB1, SNTB2, SNU13, SNX19, SNX3, SOX15, SPAG9,
SPATA31H1, SPATS2L, SPTAN1, SPTBN1, SPTLC1, SQOR, SQSTM1, SREK1, SRI, SRM, SRP14, SRP9, SRPRA, SRPRB, SRRM2, SRRT, SRSF1, SRSF10, SRSF11, SRSF2, SRSF3, SRSF4, SRSF5, SRSF6, SRSF7,
SRSF9, SSB, SSBP1, SSR4, SSRP1, ST6GALNAC6, STAT5B, STAU1, STBD1, STIP1, STK3, STK38, STK4, STMN1, STOM, STOML2, STON2, STRAP, STRBP, SUB1, SUCLA2, SUCLG1, SUCLG2, SUPT5H, SUPV3L1,
SYK, SYMPK, SYNCRIP, SYNE1, SYNGR2, TAF15, TAF2, TAGLN2, TARDBP, TARS1, TARS2, TBC1D15, TBL2, TCERG1, TCOF1, TCP1, TDG, TECR, TEFM, TENM2, TEX10, TEX2, TFAM, TFB1M, TFB2M,
TFG, TFPI, TFRC, THBS1, THNSL1, THOC6, THRAP3, THUMPD1, TIA1, TIAL1, TIMM21, TIMM50, TJP1, TJP2, TMEM109, TMEM131L, TMEM160, TMEM214, TMLHE, TMPO, TMPRSS11A, TNFRSF18, TNPO1, TNR, TNRC6A,
TNRC6B, TNS2, TOE1, TOMM34, TOMM70, TOP1, TOP2A, TOPAZ1, TOX4, TPH1, TPI1, TPM4, TPP1, TPR, TRA2A, TRA2B, TRABD2A, TRAK1, TRAP1, TRIM25, TRIM28, TRIM29, TRIM56, TRMT10C, TRMT112,
TRMT1L, TRMT2A, TRMT6, TRMT61A, TRMT61B, TRPM1, TRRAP, TRUB2, TSLIG2, TSLIG3A, TSLIG3B, TSLIG3C, TSN, TSR1, TSR2, TTC27, TTC9C, TTLL12, TUBA1A, TUBA1C, TUBA3C, TUBA4A, TUBB, TUBB1, TUBB2A,
TUBB3, TUBB4B, TUBB6, TUBG1, TUBGCP2, TUFM, TWNK, TXN, TYMS, U2AF1, U2AF2, U2SURP, UBA1, UBA52, UBAP2L, UBB, UBC, UBE2M, UBE2NL, UBE2O, UBE3C, UBL5, UBQLN2, UBR1, UBR2,
UBR4, UBTF, UCK2, UFL1, UHRF1, ULK2, UNC80, UNK, UPF1, UQCRC1, UQCRC2, UQCRFS1, USP10, USP36, USP39, USP48, USP7, UTP14A, UTP18, UTP23, UTP3, UTRN, VAMP8, VAPA, VARS1,
VARS2, VASP, VCAM1, VCL, VCP, VDAC1, VDAC2, VDAC3, VIM, VPS35, VTA1, WASHC4, WBP2, WDFY3, WDR36, WDR6, WDR77, WIPF1, WWOX, XAB2, XKRX, XPO1, XPO5, XPOT, XRCC1,
XRCC5, XRCC6, XRN1, XRN2, XYLT1, YAE1, YAF2, YARS1, YARS2, YBX1, YBX3, YES1, YME1L1, YTHDC2, YTHDF1, YTHDF2, YWHAB, YWHAE, YWHAG, YWHAH, YWHAQ, YWHAZ, ZBTB18, ZBTB40, ZC2HC1A,
ZC3H11A, ZC3H14, ZC3H15, ZC3H18, ZC3H4, ZC3H7B, ZC3HAV1, ZC3HAV1L, ZCCHC3, ZCCHC8, ZFHX3, ZFP91, ZFR, ZMYM4, ZNF106, ZNF121, ZNF281, ZNF326, ZNF33A, ZNF33B, ZNF354B, ZNF510, ZNF541, ZNF586, ZNF703,
ZNF717, ZNF740, ZNF787, ZRANB2, ZYX, ZZEF1

Gene list: IGF2BP2
insulin-like growth factor 2 mRNA binding protein 2. This gene encodes a member of the IGF-II mRNA-binding protein (IMP) family. The protein encoded by this gene contains four KH domains and two RRM domains. It functions by binding to the 5' UTR of the insulin-like growth factor 2 (IGF2) mRNA and regulating IGF2 translation. Alternative promoter usage and alternate splicing result in multiple variants encoding different isoforms. [provided by RefSeq, May 2014] (NCBI Entrez Gene Database, 10644)
Link: http://www.ncbi.nlm.nih.gov/gene/10644
